# PMC6718812-mmc2.xlsx-DOWN-regulated By FGF2-List Of DOWN-regulated Genes In RNA-seq Of FGF2-treated HDFs

Organism: Homo sapiens
Source: Enrichr library Rummagene signatures
Set type: gene sets mined from supplementary tables of open-access papers
Resource: https://rummagene.com/

Labelled down (413):
MKX, COL5A3, PALLD, RNF144B, STAT2, EBF1, DPT, IL20RB, IL7R, COL5A1, GPRC5B, LBH, CTHRC1, ITGAV, SPARC, RNF150, RABGAP1, LGMN, ENAH, IL16, DPP4, ACTA2, SEMA3B, PKDCC, CXCL12,
SFRP2, YARS1, ARID5B, MFAP4, SLC6A9, LIMA1, COL16A1, TAFA5, F3, DAB2, P4HA1, MFRP, B4GALT1, STAT1, CCDC80, FOXC1, PYCR1, ECM2, IGFBP3, ADGRA2, MYL9, DAAM2, ROBO1, IL15, DSE,
NTN1, SLIT3, GABARAPL3, ACAP1, ELN, EPSTI1, PTGIS, CHRM2, JAG1, ACKR3, CFB, BICC1, VDR, CPM, DDIT3, NABP1, THY1, ITGA11, ADAMTS1, FOSL2, FHL1, PIEZO2, VWCE, ADM, TGFBI,
ARHGEF2, KDELR3, MATN2, IGFBP4, FBN1, GNA14, MARS1, FGF2, WARS1, S1PR3, CBS, ANGPT1, GDF6, SYTL2, PDE1C, GRIA1, PEDS1-UBE2V1, CCN5, TSC22D2, KDM5B, MEIS2, PRKAB2, C1RL, WEE1, KIF26B,
SNED1, SH2D4A, ID3, SDC2, AMOTL2, BAMBI, SVEP1, ALDH1A3, APOL2, GABRE, PODNL1, CCNG2, COL1A1, VIT, GABARAPL1, ADAMTS7, AFAP1, ADH1C, OLFM2, SERPINH1, CFD, GPR17, ADH1A, PLXNC1, MGARP,
STC2, SYNPO2, DAB1, LOX, SLC7A5, HEG1, FTH1, LIMS2, NUPR1, PLD1, FMOD, MBNL2, PTGDS, CDH2, KCNK15, AOPEP, SMAD3, CCN1, KLHDC3, CCL2, DENND2B, DLC1, THBS2, SH3PXD2A, ANKRD33B,
MEDAG, P4HA2, COL12A1, LURAP1L, HERPUD1, CNN1, DAAM1, RFLNB, STAC, PI16, DGKI, CRISPLD2, HSPG2, APOL1, CD248, PDGFRB, CHAC1, SWAP70, PLK2, MYLK, DSP, ST6GALNAC5, VSIR, GASK1B, LIPA,
PEAR1, ITGB8, LUM, PGRMC2, SEMA3D, SGCD, GARS1, LOXL2, NPAS1, MTHFD2, ADAMTS10, CEACAM21, DAPK1, FADS3, PEDS1, GADD45B, MAP3K8, TNFRSF19, GALNT15, TIMP3, MAP2, DKK2, GDF15, SFRP4, ATP10A,
CPZ, ANTXR1, BMP2K, PLCB4, RCN3, DDIT4, COL1A2, FBN2, OXTR, GPX8, AHR, GRIA3, UNC5B, COL4A1, GRAMD2B, XPOT, PODN, SLC39A7, TNS3, CCN4, SPOCK1, THBS1, PALM2AKAP2, RHOBTB1, PTX3,
NREP, GCNT1, IDH2, CTSC, TRIO, KCND3, NRCAM, LMOD1, TRAM1, PHGDH, CACNA1C, HSPB7, MUC1, PXK, MMP2, ASS1, FN1, MYO1D, NEK7, CALCOCO1, SULF1, ADARB1, MALT1, SEMA3C, OSR2,
BMP1, WNT5A, PIM1, PSAT1, TMEM119, IRS2, SLC1A5, ERBIN, FSTL1, NID2, SHMT2, LMCD1, SEMA5A, FAM110B, PAPPA, CHN1, COL5A2, BGN, GREM1, SLC1A4, AJUBA, PTK7, CNN2, ACVR2A, CREB3L1,
HIF1A, TSHZ2, REV3L, WNT2, ALDH1L2, C1QTNF5, SLC7A11, ATOH8, COMP, XAF1, ZNF469, ANKRD13A, NUAK2, JDP2, FGF7, ATF4, ADGRD1, PRSS23, TAGLN, GFRA1, TENM3, SORCS2, PXDN, COL8A1, UGCG,
DHRS3, CRIM1, PXDC1, ADAMTS5, RHOBTB3, ADRA2A, ITGBL1, THRB, CERCAM, ADAMTS2, ARRDC4, FAT4, CYP7B1, XBP1, CITED2, ID1, TNFRSF11B, FAP, PAWR, GDF5, SIPA1L2, MYO1B, ITIH5, AARS1, CLEC3B,
TPM1, ADA, CALD1, CCN2, GBP2, LRIG3, ASNS, PBX1, CXCL6, PCDH18, GBP1, GALNT5, DEPTOR, PDGFD, SLC43A2, NEDD9, SLC39A14, PMP22, CYP1B1, CPA4, GLS, ADAM12, RNF41, CARS1, KLF7,
PLOD2, APOL6, ABCA5, PRPS1, RBMS3, GBP3, MASP1, CXCL5, VGLL3, FNDC1, MN1, P3H1, LOXL3, CRLF1, IRAG1, TOM1, EFEMP1, PCOLCE, MTCL1, AVIL, PPIC, PCK2, KRT7, ALPK2, ADH1B,
OSTC, CEBPD, SLC39A8, RUNX1T1, P3H4, FNDC3B, POSTN, SESN2, SELENOM, DCN, TRIB3, MFAP5, SLC3A2, FRMD6, ADM2, RUNX1, MAGED2, ID2, HMCN1, TENM2, FLRT2, COL3A1, CCDC85A, CEMIP, C1R,
FAM20A, ENPP2, TSPAN18, GPR37, COL4A2, SEPTIN11, IFRD1, FBLN2, ELL2, MAGED1, NID1, NNMT, ATXN1

Study: PMC6718812
